Gene list: kidney failure, chronic
Species: Homo sapiens
Database: Harmonizome dataset GAD Gene-Disease Associations
Set type: disease
Association: gene-disease associations curated from genetic association studies
Measurement: genetic association by data aggregation from genome-wide association and other genetic association studies

Genes (169):
KCNJ11 IAPP IMPDH2 CCND1 ABCB1 PTGIS ITGA2 TNF APOE MT-ND2 ABCA1 HLA-A PCK1 AGTR1 ADRB3 ACSM3 SELP COMT MPO MGP PDX1 BDKRB2 CETP KL MMP1
LTA SREBF1 RETN BLM CPB2 PPARGC1A HSPA8 ENG LMNA COL1A2 IL6 UCP2 ICAM1 MMP12 IL10 AKAP10 F12 GPX1 HNF1A CCR5 HNF4A PLD2 FABP2 CRP CYP2J2
SELE GP6 AGTR2 NOS3 EPHX2 INS IL1B HLA-DRB1 PTPN22 PLA2G7 COL3A1 CCL5 CYP2C8 GJA4 GNB3 PCSK9 NPPA UCP1 ROS1 THBD FGB EDN1 SLC26A8 LDLR AGT
MMP2 CD14 PON1 ALOX5 PTGS2 LGALS2 ADIPOQ FBN1 CCL11 APOA5 THBS4 TLR4 AP2M1 P2RY12 APOH HMOX1 LIPG PDE4D TGFBR2 GP1BA ADRB2 GCK SERPINE1 PAX4 ACE
ADRB1 GCGR THPO TGFB1 APOC3 MMP9 IRS1 NPHS2 CIITA BCHE PLAT MTFP1 ABCC8 INSR TNFSF4 F7 MMP3 STX1A ANXA5 LIPC LPL CYP11B2 ITGB2 AGER ENPP1
PPARD CAPN10 GJB4 PPP1R3A OLR1 HLA-B CTSG ELN MTHFR PTGDS PPARG PTPN1 PIK3R1 UTS2 CD36 C1orf122 GYS1 VEGFA SERPINA3 SPINK1 CCR2 CX3CR1 PON2 THBS2 GCLC
ESR1 GCLM ALDH2 UCP3 LEP PROZ CYP3A5 CYBA IL4 DBP APOA1 EDNRA NR3C1 IGF2R PECAM1 F3 CXCL16 PLCD1 KIAA0319L
